Organism: Homo sapiens
Source: DSigDB
Evidence: approved drug, ChEMBL activity

Targets (5):
- CYP2C19 (cytochrome P450 family 2 subfamily C member 19)
- CYP3A4 (cytochrome P450 family 3 subfamily A member 4): Potency 12589.3 nM
- CYP2D6 (cytochrome P450 family 2 subfamily D member 6 (gene/pseudogene))
- CYP2C9 (cytochrome P450 family 2 subfamily C member 9)
- CYP1A2 (cytochrome P450 family 1 subfamily A member 2)

Compound: Torasemide
